CDH2 (Homo sapiens): relations recorded in curated interaction databases

CDH2 interacts with ACE2 (BioGRID) [PMID 37499664]; ACTA1 (BioGRID) [PMID 12438242]; ARHGAP32 (HPRD) [PMID 12531901]; ARVCF (BioGRID/HPRD) [PMID 11058098, 35271311]; BCAP31 (BioGRID) [PMID 31588230]; BOC (BioGRID/HPRD) [PMID 12634428]; BPNT1 (BioGRID) [PMID 35271311]; CANX (BioGRID) [PMID 35271311]; CAVIN3 (BioGRID) [PMID 22939629]; CCDC6 (BioGRID) [PMID 32062451]; CCNA2 (BioGRID) [PMID 22152476]; CD81 (IntAct) [PMID 32900848]; CDH11 (BioGRID/HPRD) [PMID 14625392]; CDH4 (BioGRID/HPRD) [PMID 10662782]; CDON (BioGRID/HPRD) [PMID 12634428]; CFTR (IntAct) [PMID 36012204]; CLEC4D (BioGRID) [PMID 34709727]; CREBBP (BioGRID/HPRD) [PMID 13678586, 19114997]; CTNNA1 (BioGRID/HPRD) [PMID 12604612, 14625392, 22939629, 35271311]; CTNNA3 (IntAct/BioGRID) [PMID 28514442, 33961781]; CTNNB1 (IntAct/DIP/BioGRID/HPRD) [PMID 8120095, 11821434, 11835406, 12077367, 12151522, 12604612 and 12 more]; CTNND1 (IntAct/BioGRID) [PMID 12604612, 14625392, 20371349, 21357690, 33961781]; CTNND2 (HPRD) [PMID 9971746]; CUL4A (BioGRID) [PMID 32235678]; DBN1 (BioGRID) [PMID 22939629].
CDH2 interacts with DDR1 (BioGRID) [PMID 20432435]; DDR2 (IntAct/BioGRID) [PMID 20432435, 35384245]; DPP4 (BioGRID) [PMID 34709727]; EGFR (BioGRID) [PMID 19033391]; EHMT2 (IntAct) [PMID 26028330]; EPHA4 (IntAct/BioGRID) [PMID 35384245]; EPHA7 (IntAct/BioGRID) [PMID 35384245]; ERBB2 (BioGRID) [PMID 19033391]; ERBIN (HPRD) [PMID 11821434]; EXOC5 (IntAct/BioGRID) [PMID 21988832]; FAM20C (IntAct) [PMID 22582013]; FBXO45 (BioGRID) [PMID 25143387, 33961781]; FBXO6 (BioGRID) [PMID 32409323]; FGFR1 (BioGRID) [PMID 17005551, 18302981]; FGFR4 (HPRD) [PMID 9168198]; GAA (BioGRID) [PMID 22939629]; GATA3 (IntAct) [PMID 26028330]; GNA12 (BioGRID/HPRD) [PMID 11136230]; GNA13 (BioGRID/HPRD) [PMID 11136230]; GRIK2 (HPRD) [PMID 12151522]; GRIN1 (HPRD) [PMID 10862698]; GRIN2D (HPRD) [PMID 10862698]; HECTD1 (BioGRID) [PMID 33961781]; HPCAL1 (BioGRID) [PMID 35403545]; HULC (BioGRID) [PMID 32572027].
CDH2 interacts with IARS2 (BioGRID) [PMID 22939629]; IGF1R (IntAct/BioGRID) [PMID 35384245]; IQGAP1 (IntAct/DIP) [PMID 17098867]; JUP (IntAct/DIP/BioGRID/HPRD) [PMID 1639850, 7650039, 8120095, 14625392, 17098867, 22939629]; KTN1 (BioGRID) [PMID 22939629]; LAMP1 (IntAct/BioGRID) [PMID 29568061]; LGALS9 (BioGRID) [PMID 31995728]; LRRC7 (BioGRID/HPRD) [PMID 11729199]; MAPT (IntAct) [PMID 35063084]; MET (IntAct/BioGRID) [PMID 35384245]; MRPL23 (BioGRID) [PMID 22939629]; MRPL49 (BioGRID) [PMID 22939629]; MRPL58 (BioGRID) [PMID 22939629]; MTA3 (IntAct) [PMID 26028330]; MTHFD1 (BioGRID) [PMID 22939629]; MYC (BioGRID) [PMID 35013218]; NAA25 (IntAct/DIP) [PMID 17098867]; NACA2 (BioGRID) [PMID 22939629]; NENF (BioGRID) [PMID 22939629]; NHERF1 (BioGRID) [PMID 20736378]; NTRK1 (BioGRID) [PMID 25921289]; NTRK3 (IntAct/BioGRID) [PMID 35384245]; PARD3 (BioGRID) [PMID 34079125]; PC (BioGRID) [PMID 22939629]; PCM1 (BioGRID) [PMID 32062451].
CDH2 interacts with PDIA4 (BioGRID) [PMID 22939629]; PIK3R1 (HPRD) [PMID 15192701]; PKHD1 (BioGRID) [PMID 34079125]; PKP4 (BioGRID) [PMID 12615965]; PLEKHA4 (BioGRID) [PMID 31091453]; PPT2 (BioGRID) [PMID 22939629]; PRKAR1A (IntAct) [PMID 20195357]; PRPH (BioGRID) [PMID 22939629]; PSEN1 (BioGRID) [PMID 20696212]; PTBP3 (BioGRID) [PMID 22939629]; PTPN1 (HPRD) [PMID 12377785]; PTPN12 (IntAct) [PMID 19167335]; PTPN22 (IntAct) [PMID 19167335]; PTPN6 (IntAct) [PMID 19167335]; PTPN7 (IntAct) [PMID 19167335]; PTPRA (BioGRID) [PMID 32062451]; PTPRB (IntAct) [PMID 19167335]; PTPRC (IntAct) [PMID 19167335]; PTPRG (IntAct) [PMID 19167335]; PTPRJ (IntAct) [PMID 19167335]; PTPRK (IntAct) [PMID 19167335]; PTPRO (IntAct) [PMID 19167335]; PTPRR (IntAct) [PMID 19167335]; RAB8B (BioGRID) [PMID 12639940]; RAC1 (BioGRID) [PMID 31871319].
CDH2 interacts with RAC2 (BioGRID) [PMID 31871319]; RAC3 (BioGRID) [PMID 31871319]; RET (BioGRID) [PMID 32062451]; RHOB (BioGRID) [PMID 31871319]; RHOC (BioGRID) [PMID 31871319]; RHOD (BioGRID) [PMID 31871319]; RHOG (BioGRID) [PMID 31871319]; RHOJ (BioGRID) [PMID 31871319]; RNF4 (BioGRID) [PMID 29180619]; RPL14 (BioGRID) [PMID 22939629]; RPL21 (BioGRID) [PMID 22939629]; RPL3 (BioGRID) [PMID 22939629]; RPL32 (BioGRID) [PMID 22939629]; RPL8 (BioGRID) [PMID 22939629]; RPS16 (BioGRID) [PMID 22939629]; RPS26 (BioGRID) [PMID 22939629]; RYBP (IntAct) [PMID 34316702]; RYK (BioGRID) [PMID 21875946]; SAPCD1 (BioGRID) [PMID 33961781]; SARS2 (BioGRID) [PMID 22939629]; SEC61B (BioGRID) [PMID 34079125]; SKP1 (BioGRID) [PMID 25143387]; SPSB4 (BioGRID) [PMID 33961781]; SPTBN1 (BioGRID) [PMID 22939629]; SSR4 (BioGRID) [PMID 22939629].
CDH2 interacts with SUPT5H (BioGRID) [PMID 22939629]; TAX1BP3 (BioGRID) [PMID 33961781]; TGOLN2 (BioGRID) [PMID 35696571]; TMEM256 (BioGRID) [PMID 22939629]; TMPRSS11B (BioGRID) [PMID 34709727]; TMPRSS2 (BioGRID) [PMID 34709727]; TMPRSS4 (BioGRID) [PMID 34709727]; TPM4 (BioGRID) [PMID 22939629]; TRIM67 (BioGRID) [PMID 36215168]; TYRO3 (IntAct/BioGRID) [PMID 35384245]; UBC (BioGRID) [PMID 23314748]; VIRMA (BioGRID) [PMID 29507755]; ZBTB18 (IntAct) [PMID 35800763]; ZRANB1 (BioGRID) [PMID 35944360].
CDH2 is in a complex with CTNNB1 (CORUM) [PMID 15908431]; DLL1 (CORUM) [PMID 15908431].